# Habitual Abortions

Organism: Rattus norvegicus
Source: Rat Genome Database disease ontology annotations
Evidence codes: ISO sequence orthology

Three or more consecutive spontaneous abortions.

Genes annotated directly (20):
- Nbas (NBAS subunit of NRZ tethering complex): ISO from ClinVar PMID:17576681
- Sycp3 (synaptonemal complex protein 3): ISO from CTD PMID:19110213
- Foxo3 (forkhead box O3): ISO from CTD PMID:35038060
- Cdkn1a (cyclin-dependent kinase inhibitor 1A): ISO from CTD PMID:35038060
- Thbd (thrombomodulin): susceptibility, ISO PMID:23954867
- Mcph1 (microcephalin 1): ISO from ClinVar PMID:20978018
- Apoe (apolipoprotein E): ISO PMID:19086990
- Cdk2 (cyclin dependent kinase 2): ISO from CTD PMID:35038060
- F2 (coagulation factor II, thrombin): ISO from OMIM; ISO from ClinVar PMID:14629473
- Anxa5 (annexin A5): ISO from ClinVar PMID:25741868 | susceptibility, ISO from OMIM
- Creb5 (cAMP responsive element binding protein 5): ISO from CTD PMID:30100398
- Tbc1d24 (TBC1 domain family, member 24): ISO from ClinVar PMID:24291220
- Mogs (mannosyl-oligosaccharide glucosidase): ISO from ClinVar PMID:25741868
- F5 (coagulation factor V): ISO from ClinVar PMID:10328130; ISO from ClinVar PMID:11950065 | susceptibility, ISO from OMIM
- Mthfr (methylenetetrahydrofolate reductase): ISO PMID:22047507; ISO PMID:22882325
- Espn (espin): ISO from ClinVar PMID:25741868
- Vwf (von Willebrand factor): ISO from ClinVar PMID:18315546
- Tbcd (tubulin folding cofactor D): ISO from ClinVar PMID:25741868
- Cc2d2a (coiled-coil and C2 domain containing 2A): ISO from ClinVar PMID:19777577
- Dcdc2a (doublecortin domain containing 2a): ISO from ClinVar PMID:25741868

Genes annotated directly: ISO from ClinVar (7):
- Ccdc68 (coiled-coil domain containing 68)
- Cbx3 (chromobox 3)
- Cenph (centromere protein H)
- Ccnb3 (cyclin B3)
- Plk1 (polo-like kinase 1)
- Pkhd1 (PKHD1 ciliary IPT domain containing fibrocystin/polyductin)
- Asic5 (acid sensing ion channel subunit family member 5)

Shown not to apply (1):
- Mthfr : no association, ISO PMID:19906129

Identifier: DOID:9007479
Synonyms: Habitual Abortion; Recurrent Abortion; recurrent abortions; recurrent embryonic loss; Recurrent Miscarriage; Recurrent Miscarriages
Parent terms: is a Spontaneous Abortions
